# voltage-gated chloride channel activity

Organism: Candida dubliniensis CD36
Source: Gene Ontology annotations
Aspect: molecular function
Evidence codes: IEA electronic annotation

Enables the transmembrane transfer of a chloride ion by a voltage-gated channel. A voltage-gated channel is a channel whose open state is dependent on the voltage across the membrane in which it is embedded.

Genes annotated directly (2):
- CD36_64780 (uncharacterized protein): enables, IEA
- GEF2 (Gef2p): enables, IEA

Identifier: GO:0005247
Synonyms: voltage gated chloride channel activity; voltage-dependent chloride channel activity
Parent terms: is a chloride channel activity; is a voltage-gated monoatomic anion channel activity
